GO term: adenylosuccinate synthase activity
Species: Pseudomonas aeruginosa PAO1
Database: Gene Ontology annotations
Description: Catalysis of the reaction: L-aspartate + GTP + IMP = N(6)-(1,2-dicarboxyethyl)-AMP + GDP + 3 H+ + phosphate.
Identifier: GO:0004019
Parent terms: is a ligase activity, forming carbon-nitrogen bonds
Aspect: molecular function
Evidence codes: IBA biological aspect of ancestor; IEA electronic annotation

Genes annotated directly (1):
- purA (adenylosuccinate synthetase): enables, IEA; IBA
